Organism: Homo sapiens
Source: Enrichr library GeDiPNet 2023
Set type: genes associated with a disease
Resource: http://gedipnet.bicnirrh.res.in/

Genes (9):
- NIN (ninein)
- SERPING1 (serpin family G member 1)
- BARX2 (BARX homeobox 2)
- MMP2 (matrix metallopeptidase 2)
- MMP9 (matrix metallopeptidase 9)
- SLC5A11 (solute carrier family 5 member 11)
- SCARB1 (scavenger receptor class B member 1)
- CAMK1D (calcium/calmodulin dependent protein kinase ID)
- FCGR3B (Fc gamma receptor IIIb)

Set: Lupus Nephritis
